Organism: Homo sapiens
Source: Harmonizome dataset DisGeNET Gene-Disease Associations
Set type: disease
Association: gene-disease associations curated from genetic association studies
Measurement: genetic association by data aggregation from genome-wide association and other genetic association studies

Genes (8):
- GRK1 (G protein-coupled receptor kinase 1)
- CERKL (CERK like autophagy regulator)
- GUCY2D (guanylate cyclase 2D, retinal)
- CACNA1F (calcium voltage-gated channel subunit alpha1 F)
- RHO (rhodopsin)
- SAG (S-antigen visual arrestin)
- GRK7 (G protein-coupled receptor kinase 7)
- RDH5 (retinol dehydrogenase 5)

Set: Oguchi Disease
Oguchi disease is an autosomal recessive retinal disorder characterized by congenital stationary night blindness (see this term) and the Mizuo-Nakamura phenomenon. (Orphanet Rare Disease Ontology, Orphanet_75382)
Link: https://www.disgenet.org/browser/0/1/0/C1306122
